CUUCCAU
Mus musculus, miEAA, miRBase Seed family mature

microRNAs (2):
mmu-miR-7077-3p mmu-miR-7048-3p
